microRNA set: 18952845
Species: Homo sapiens
Database: miEAA, miRBase Pubmed precursor

microRNAs (3):
hsa-mir-2052, hsa-mir-2053, hsa-mir-2054
